# NONMMUG036470

Organism: Mus musculus
Source: miEAA, NPInter precursor

microRNAs (2):
- mmu-mir-23a
- mmu-mir-23b
